# Hailey-Hailey disease

Organism: Danio rerio
Source: Alliance of Genome Resources disease annotations
Evidence codes: IEA electronic annotation

A pemphigus that is characterized by recurring blistering most commonly occurring in the folds of the skin, particularly the groin and axillary regions, and has material basis in mutations in the ATP2C1 gene that result in loss of adhesion within the skin. Other sites of the body, such as the neck, perianal, and submammary regions, may likewise be affected.

Associated genes (6):
- atp2b1a (ATPase plasma membrane Ca2+ transporting 1a): implicated via orthology, IEA based on PMC1 (Sce)
- atp2b1b (ATPase plasma membrane Ca2+ transporting 1b): implicated via orthology, IEA based on PMC1 (Sce)
- atp2b2 (ATPase plasma membrane Ca2+ transporting 2): implicated via orthology, IEA based on PMC1 (Sce)
- atp2b3a (ATPase plasma membrane Ca2+ transporting 3a): implicated via orthology, IEA based on PMC1 (Sce)
- atp2b3b (ATPase plasma membrane Ca2+ transporting 3b): implicated via orthology, IEA based on PMC1 (Sce)
- atp2c1 (ATPase secretory pathway Ca2+ transporting 1): implicated via orthology, IEA based on ATP2C1 (Hsa), Atp2c1 (Mmu)

Identifier: DOID:0050429
Synonyms: ATP2C1-RELATED CONDITION; ATP2C1-RELATED DISORDERS; BCPM; benign chronic pemphigus; benign familial pemphigus; familial benign chronic pemphigus
Parent terms: is a autosomal dominant disease; is a Genetic Skin Diseases; is a pemphigus
